cellular response to temperature stimulus (GO:0071502)
Mus musculus, miEAA, GO Annotations indirect mature

microRNAs (1):
- mmu-miR-425-5p
